# NONHSAG042357

Organism: Homo sapiens
Source: miEAA, NPInter precursor

microRNAs (2):
hsa-mir-148b hsa-mir-148a
